establishment or maintenance of actin cytoskeleton polarity
Homo sapiens, Gene Ontology annotations

Any cellular process that results in the specification, formation or maintenance of polarized actin-based cytoskeletal structures.

Identifier: GO:0030950
Parent terms: is a actin cytoskeleton organization; is a establishment or maintenance of cytoskeleton polarity
Aspect: biological process
Evidence codes: IEA electronic annotation; IMP mutant phenotype; ISS sequence or structural similarity

Genes annotated directly (3):
- AQP1 (aquaporin 1 (Colton blood group)): involved in, IMP PMID:19584911
- ARHGAP35 (Rho GTPase activating protein 35): involved in, ISS; IEA
- PDLIM1 (PDZ and LIM domain 1): involved in, ISS; IEA
